# purine nucleoside phosphorylase deficiency

Organism: Xenopus laevis
Source: Alliance of Genome Resources disease annotations
Evidence codes: IEA electronic annotation

A combined T cell and B cell immunodeficiency that is a rare autosomal recessive metabolic disorder that has material basis in mutation in the PNP gene and characterized mainly by decreased T-cell function.

Associated genes (2):
- pnp.L (purine nucleoside phosphorylase L homeolog): implicated via orthology, IEA based on PNP (Hsa)
- pnp.S (purine nucleoside phosphorylase S homeolog): implicated via orthology, IEA based on PNP (Hsa)

Identifier: DOID:5813
Synonyms: deficiency of inosine phosphorylase; IMMUNODEFICIENCY DUE TO PURINE NUCLEOSIDE PHOSPHORYLASE DEFICIENCY; nucleoside phosphorylase deficiency; PNP deficiency; PNP-RELATED DISORDER
Parent terms: is a autosomal recessive disease; is a combined T cell and B cell immunodeficiency; is a purine-pyrimidine metabolic disorder
